ADP transmembrane transporter activity
Homo sapiens, Harmonizome dataset GO Molecular Function Annotations 2023

Catalysis of the transfer of ADP, adenosine diphosphate, from one side of a membrane to the other. (Gene Ontology, GO_0015217)

Link: http://amigo.geneontology.org/amigo/term/GO:0015217
Set type: molecular function
Association: gene-molecular function associations from curated gene annotations
Measurement: association by literature curation

Genes (10):
SLC17A9 SLC25A17 SLC25A23 SLC25A24 SLC25A4 SLC25A41 SLC25A42 SLC25A5 SLC25A6 SLC35B1
